Gene list: TBX22
Species: Homo sapiens
Database: Harmonizome dataset MotifMap Predicted Transcription Factor Targets
Description: T-box 22. This gene is a member of a phylogenetically conserved family of genes that share a common DNA-binding domain, the T-box. T-box genes encode transcription factors involved in the regulation of developmental processes. Mutations in this gene have been associated with the inherited X-linked disorder, Cleft palate with ankyloglossia, and it is believed to play a major role in human palatogenesis. Alternatively spliced transcript variants encoding different isoforms have been found for this gene. [provided by RefSeq, Jul 2008] (NCBI Entrez Gene Database, 50945)
Set type: transcription factor
Association: target gene-transcription factor associations predicted using known transcription factor binding site motifs
Measurement: association by computational motif search

Genes (7):
DLGAP2 MEPCE NPTN PSMB10 RABGAP1L RBM23 RUNX1T1
